Organism: Caenorhabditis elegans
Source: WormEnrichr library Coexpression Predicted GO Biological Process 2018
Set type: genes predicted for the term from their co-expression with genes already linked to it

Genes (200):
aagr-2, abhd-3.1, abt-4, acl-12, acox-1.1, acox-3, acy-4, aex-1, alh-8, alx-1, aman-3, aqp-7, asp-5, asp-6, B0303.11, bar-1, bcat-1, bre-3, C01B10.3, C18B12.4, C18B2.4, C18B2.5, C31H5.6, C38H2.2, C49C3.9,
camt-1, cat-4, catp-1, catp-3, catp-7, cebp-1, clc-1, clp-4, cpna-1, cpr-3, cpt-2, cpt-3, cpt-5, cpz-2, csq-1, ctl-2, ctsa-1.1, cup-16, cyp-14A5, cyp-33C7, cyp-33C8, cyp-34A2, cyp-34A5, cyp-34A9, D2030.2,
dach-1, daf-22, dars-1, dct-17, dhp-1, dhs-28, dlk-1, dod-22, endu-2, eol-1, erm-1, ets-9, F09G2.1, F19C7.2, F20G2.5, F47E1.2, F54D1.6, F56D2.5, F56F10.1, faah-1, fat-2, fat-3, fbl-1, fbxl-1, fshr-1,
gba-1, gcp-2.1, gcy-28, glc-1, glna-2, gly-5, gpcp-2, gpdh-2, gtl-1, hacl-1, haf-7, hlh-11, hyl-1, hzl-1, inx-16, ipla-2, irg-1, irg-4, itr-1, jun-1, K05B2.4, K07E1.1, kcc-2, kgb-2, kin-16,
klf-1, kreg-1, lec-8, let-23, lfe-2, lgc-32, lgmn-1, lin-45, lonp-2, lys-1, lys-2, lys-3, lys-7, mab-31, mans-2, mca-2, mlk-1, ncr-1, nex-1, nhr-112, nhr-3, nhr-6, nhr-8, nhx-3, nipi-3,
nkb-3, nrf-5, nspg-6, oaz-1, parg-2, pbo-4, pcp-1, pept-3, pgp-10, pgp-11, pgp-3, pgp-6, pitr-1, plin-1, pmt-1, ppk-3, ppm-2, pqm-1, prk-1, prx-11, prx-13, pyp-1, R07E3.1, rme-1, rpl-6,
rpl-7, scpl-1, scrm-1, sek-4, skr-3, slc-17.4, slc-17.6, slfl-5, sma-10, sma-4, sma-5, sma-6, soc-2, srdh-1, srlf-34, srp-8, stim-1, strt-10, sulp-2, sulp-4, sulp-7, svh-2, swt-1, swt-6, syx-2,
T19D12.4, tat-1, tat-2, tax-6, trak-1, twk-1, twk-34, unc-57, upp-1, vha-6, vhp-1, xbp-1, Y105C5A.24, Y32F6A.4, Y32F6A.5, Y32F6B.1, Y47G6A.5, Y4C6B.2, Y51A2D.13, Y51B9A.9, Y87G2A.2, yap-1, zip-2, zipt-2.1, ZK632.4

Gene set: stress response to copper ion (GO:1990169)
